Organism: Homo sapiens
Source: Enrichr library Rummagene kinases
Set type: gene sets mined from supplementary tables of open-access papers
Resource: https://rummagene.com/

Genes (13):
- RHEB (Ras homolog, mTORC1 binding)
- RICTOR (RPTOR independent companion of MTOR complex 2)
- PIK3CA (phosphatidylinositol-4,5-bisphosphate 3-kinase catalytic subunit alpha)
- AKT1S1 (AKT1 substrate 1)
- RPTOR (regulatory associated protein of MTOR complex 1)
- PTEN (phosphatase and tensin homolog)
- PIK3R2 (phosphoinositide-3-kinase regulatory subunit 2)
- AKT2 (AKT serine/threonine kinase 2)
- MTOR (mechanistic target of rapamycin kinase)
- TSC1 (TSC complex subunit 1)
- AKT1 (AKT serine/threonine kinase 1)
- MLST8 (MTOR associated protein MLST8)
- TSC2 (TSC complex subunit 2)

Gene set: PMC6180637-12935 2018 652 MOESM14 ESM.xlsx-PI3K AKT mTOR-geneB AKT1
Study: PMC6180637
